megakaryocyte development
Canis lupus familiaris, Gene Ontology annotations

The process whose specific outcome is the progression of a megakaryocyte cell over time, from its formation to the mature structure. Megakaryocyte development does not include the steps involved in committing a cell to a megakaryocyte fate. A megakaryocyte is a giant cell 50 to 100 micron in diameter, with a greatly lobulated nucleus, found in the bone marrow.

Identifier: GO:0035855
Synonyms: megakaryocyte cell development
Parent terms: is a myeloid cell development; part of megakaryocyte differentiation
Aspect: biological process
Evidence codes: IBA biological aspect of ancestor; IEA electronic annotation; ISS sequence or structural similarity

Genes annotated directly (2):
- KIT (KIT proto-oncogene, receptor tyrosine kinase): involved in, ISS; IEA
- MPIG6B (megakaryocyte and platelet inhibitory receptor G6b): involved in, IBA; IEA

Genes annotated directly: involved in, IEA (6):
- GP9 (glycoprotein IX platelet)
- MED1 (mediator complex subunit 1)
- PIP4K2A (phosphatidylinositol-5-phosphate 4-kinase type 2 alpha)
- SH2B3 (SH2B adaptor protein 3)
- THPO (thrombopoietin)
- VPS33B (VPS33B late endosome and lysosome associated)
